# MRAP

Organism: Homo sapiens
Source: Harmonizome dataset Pathway Commons Protein-Protein Interactions
Set type: interacting protein
Association: protein-protein associations from low-throughput or high-throughput protein-protein interaction data
Measurement: association by data aggregation

melanocortin 2 receptor accessory protein. This gene encodes a melanocortin receptor-interacting protein. The encoded protein regulates trafficking and function of the melanocortin 2 receptor in the adrenal gland. The encoded protein can also modulate signaling of other melanocortin receptors. Mutations in this gene have been associated with familial glucocorticoid deficiency type 2. Alternatively spliced transcript variants have been described. [provided by RefSeq, Dec 2009] (NCBI Entrez Gene Database, 56246)

Genes (7):
MRAP2 MGRN1 MC1R MC3R MC4R MC5R MC2R

Link: http://www.ncbi.nlm.nih.gov/gene/56246
